# positive regulation of non-motile cilium assembly (GO:1902857)

Organism: Homo sapiens
Source: miEAA, GO Annotations indirect mature

microRNAs (131):
hsa-let-7a-5p, hsa-let-7b-5p, hsa-let-7c-5p, hsa-let-7d-5p, hsa-let-7e-5p, hsa-let-7f-5p, hsa-let-7g-5p, hsa-let-7i-5p, hsa-miR-10a-5p, hsa-miR-1183, hsa-miR-124-3p, hsa-miR-1249-5p, hsa-miR-127-3p, hsa-miR-1278, hsa-miR-128-1-5p, hsa-miR-128-2-5p, hsa-miR-135a-3p, hsa-miR-135a-5p, hsa-miR-135b-5p, hsa-miR-141-3p, hsa-miR-149-3p, hsa-miR-150-5p, hsa-miR-186-5p, hsa-miR-1914-3p, hsa-miR-1976,
hsa-miR-200a-3p, hsa-miR-200b-3p, hsa-miR-200c-3p, hsa-miR-216b-3p, hsa-miR-223-5p, hsa-miR-2681-3p, hsa-miR-26b-5p, hsa-miR-296-3p, hsa-miR-298, hsa-miR-30a-5p, hsa-miR-3144-5p, hsa-miR-3150b-3p, hsa-miR-3184-5p, hsa-miR-3191-3p, hsa-miR-329-3p, hsa-miR-34a-5p, hsa-miR-361-3p, hsa-miR-3614-5p, hsa-miR-362-3p, hsa-miR-3652, hsa-miR-3657, hsa-miR-3677-3p, hsa-miR-3912-5p, hsa-miR-3927-3p, hsa-miR-3941,
hsa-miR-423-5p, hsa-miR-4257, hsa-miR-4279, hsa-miR-429, hsa-miR-4292, hsa-miR-4308, hsa-miR-4430, hsa-miR-4458, hsa-miR-4477a, hsa-miR-4500, hsa-miR-4505, hsa-miR-4510, hsa-miR-4643, hsa-miR-4650-3p, hsa-miR-4652-5p, hsa-miR-4655-3p, hsa-miR-466, hsa-miR-4669, hsa-miR-4699-3p, hsa-miR-4710, hsa-miR-4716-5p, hsa-miR-4717-3p, hsa-miR-4722-3p, hsa-miR-4726-3p, hsa-miR-4728-5p,
hsa-miR-4784, hsa-miR-4789-3p, hsa-miR-4789-5p, hsa-miR-4802-3p, hsa-miR-491-5p, hsa-miR-497-3p, hsa-miR-5010-3p, hsa-miR-5089-5p, hsa-miR-511-3p, hsa-miR-5194, hsa-miR-5197-3p, hsa-miR-5571-5p, hsa-miR-5581-3p, hsa-miR-5587-5p, hsa-miR-5787, hsa-miR-587, hsa-miR-592, hsa-miR-603, hsa-miR-6127, hsa-miR-6129, hsa-miR-6130, hsa-miR-6133, hsa-miR-619-5p, hsa-miR-6500-3p, hsa-miR-6506-5p,
hsa-miR-6507-5p, hsa-miR-670-5p, hsa-miR-6727-3p, hsa-miR-6731-5p, hsa-miR-6734-5p, hsa-miR-6738-5p, hsa-miR-6747-3p, hsa-miR-6760-5p, hsa-miR-6778-3p, hsa-miR-6781-5p, hsa-miR-6785-5p, hsa-miR-6791-5p, hsa-miR-6795-3p, hsa-miR-6797-5p, hsa-miR-6804-5p, hsa-miR-6810-5p, hsa-miR-6814-5p, hsa-miR-6826-3p, hsa-miR-6831-5p, hsa-miR-6837-3p, hsa-miR-6842-3p, hsa-miR-6873-5p, hsa-miR-6882-3p, hsa-miR-6883-5p, hsa-miR-6887-3p,
hsa-miR-7-5p, hsa-miR-8085, hsa-miR-8485, hsa-miR-9500, hsa-miR-96-3p, hsa-miR-98-5p
